Phenotype: muscle adaptation
Species: Danio rerio
Database: ZFIN single-gene phenotypes, by affected structure or process
Description: A process in which muscle adapts, with consequent modifications to structural and/or functional phenotypes, in response to a stimulus. Stimuli include contractile activity, loading conditions, substrate supply, and environmental factors. These adaptive events occur in both muscle fibers and associated structures (motoneurons and capillaries), and they involve alterations in regulatory mechanisms, contractile properties and metabolic capacities.
Identifier: GO:0043500
Parent terms: is a muscle system process; is a response to stimulus
Child terms with annotated genes: striated muscle adaptation (1)
Aspect: biological process

Genes whose perturbation gives this phenotype (1):
- rapsn (receptor-associated protein of the synapse, 43kD): (decreased process quality) rapsn<th26/th26> ZDB-PUB-161101-4

Further genes annotated to more specific terms (1):
- dmd (dystrophin)
